SLC23A1 (Homo sapiens): relations recorded in curated interaction databases

SLC23A1 interacts with ADAMTSL4 (IntAct/BioGRID) [PMID 25416956]; AHCYL1 (IntAct/BioGRID) [PMID 25416956, 32296183]; CYSRT1 (IntAct/BioGRID) [PMID 32296183]; EFEMP2 (IntAct/BioGRID) [PMID 32296183]; GRB2 (IntAct) [PMID 17474147]; GRHPR (IntAct) [PMID 23599041]; HOXA1 (IntAct/BioGRID) [PMID 32296183]; KRT31 (IntAct/BioGRID) [PMID 25416956, 32296183]; KRT34 (IntAct/BioGRID) [PMID 32296183]; KRT40 (IntAct/BioGRID) [PMID 32296183]; KRTAP1-1 (IntAct/BioGRID) [PMID 32296183]; KRTAP1-3 (IntAct/BioGRID) [PMID 32296183]; KRTAP10-1 (BioGRID) [PMID 25416956]; KRTAP10-3 (BioGRID) [PMID 25416956]; KRTAP10-5 (IntAct/BioGRID) [PMID 25416956]; KRTAP10-7 (IntAct/BioGRID) [PMID 25416956]; KRTAP10-8 (IntAct/BioGRID) [PMID 25416956, 29892012, 32296183]; KRTAP10-9 (IntAct/BioGRID) [PMID 25416956]; KRTAP12-3 (IntAct/BioGRID) [PMID 32296183]; KRTAP4-11 (IntAct/BioGRID) [PMID 32296183]; KRTAP4-2 (IntAct/BioGRID) [PMID 25416956]; KRTAP9-3 (IntAct/BioGRID) [PMID 32296183]; MEOX2 (BioGRID) [PMID 32296183]; MTUS2 (IntAct/BioGRID) [PMID 25416956]; NBPF19 (BioGRID) [PMID 32296183].
SLC23A1 interacts with NCK1 (IntAct) [PMID 17474147]; NOTCH2NLA (IntAct/BioGRID) [PMID 25416956, 32296183]; NOTCH2NLC (IntAct) [PMID 32296183]; PIK3R1 (IntAct) [PMID 17474147]; PLCG1 (IntAct) [PMID 17474147].